Disease: Ichthyosis Exfoliativa
Species: Rattus norvegicus
Database: Rat Genome Database disease ontology annotations
Identifier: DOID:9004728
Synonyms: exfoliative ichthyosis
Parent terms: is a ichthyosis
Evidence codes: ISO sequence orthology

Genes annotated directly (1):
- Krt2 (keratin 2): ISO from ClinVar PMID:25741868
